# Inh L3-6 PAX6 LINC01497 - Brain

Organism: Homo sapiens
Source: Enrichr library HuBMAP ASCTplusB augmented 2022
Set type: marker genes of a cell type
Resource: https://hubmapconsortium.github.io/ccf-asct-reporter/

Genes (102):
- MMRN2 (multimerin 2)
- SYNPR (synaptoporin)
- UNC13A (unc-13 homolog A)
- OLFM3 (olfactomedin 3)
- MAGEE2 (MAGE family member E2)
- RGS7 (regulator of G protein signaling 7)
- HCN1 (hyperpolarization activated cyclic nucleotide gated potassium channel 1)
- FUT9 (fucosyltransferase 9)
- SHISA6 (shisa family member 6)
- CLVS1 (clavesin 1)
- GABRG2 (gamma-aminobutyric acid type A receptor subunit gamma2)
- ABI3BP (ABI family member 3 binding protein)
- CDH22 (cadherin 22)
- AMER3 (APC membrane recruitment protein 3)
- SYN2 (synapsin II)
- ADCY1 (adenylate cyclase 1)
- IQSEC3 (IQ motif and Sec7 domain ArfGEF 3)
- EMCN (endomucin)
- HTR5A (5-hydroxytryptamine receptor 5A)
- PPP1R17 (protein phosphatase 1 regulatory subunit 17)
- UNC79 (unc-79 subunit of NALCN channel complex)
- ARPP21 (cAMP regulated phosphoprotein 21)
- DIRAS2 (DIRAS family GTPase 2)
- KCNT1 (potassium sodium-activated channel subfamily T member 1)
- LGI1 (leucine rich glioma inactivated 1)
- SLC7A14 (solute carrier family 7 member 14)
- BHLHE22 (basic helix-loop-helix family member e22)
- ACTL6B (actin like 6B)
- ATP2B2 (ATPase plasma membrane Ca2+ transporting 2)
- SNAP91 (synaptosome associated protein 91)
- CHGB (chromogranin B)
- GABRB2 (gamma-aminobutyric acid type A receptor subunit beta2)
- GABRG1 (gamma-aminobutyric acid type A receptor subunit gamma1)
- SVOP (SV2 related protein)
- NRXN1 (neurexin 1)
- CNTN6 (contactin 6)
- CNTN1 (contactin 1)
- SLC8A2 (solute carrier family 8 member A2)
- GRM4 (glutamate metabotropic receptor 4)
- ARHGEF33 (Rho guanine nucleotide exchange factor 33)
- GDF10 (growth differentiation factor 10)
- RIMS1 (regulating synaptic membrane exocytosis 1)
- GLT1D1 (glycosyltransferase 1 domain containing 1)
- RGS7BP (regulator of G protein signaling 7 binding protein)
- SH3GL2 (SH3 domain containing GRB2 like 2, endophilin A1)
- CA10 (carbonic anhydrase 10 (inactive))
- CADM3 (cell adhesion molecule 3)
- AKAIN1 (A-kinase anchor inhibitor 1)
- ATP2B3 (ATPase plasma membrane Ca2+ transporting 3)
- UNC13C (unc-13 homolog C)
- PDE1A (phosphodiesterase 1A)
- RAB3C (RAB3C, member RAS oncogene family)
- RBFOX1 (RNA binding fox-1 homolog 1)
- CNTN3 (contactin 3)
- SYT4 (synaptotagmin 4)
- TRMT9B (tRNA methyltransferase 9B (putative))
- CALN1 (calneuron 1)
- OPCML (opioid binding protein/cell adhesion molecule like)
- GABRA1 (gamma-aminobutyric acid type A receptor subunit alpha1)
- VWC2 (von Willebrand factor C domain containing 2)
- SPHKAP (SPHK1 interactor, AKAP domain containing)
- HMGCLL1 (3-hydroxy-3-methylglutaryl-CoA lyase like 1)
- TRPM3 (transient receptor potential cation channel subfamily M member 3)
- ST8SIA3 (ST8 alpha-N-acetyl-neuraminide alpha-2,8-sialyltransferase 3)
- PENK (proenkephalin)
- CACNA1B (calcium voltage-gated channel subunit alpha1 B)
- UBE2QL1 (ubiquitin conjugating enzyme E2 QL1)
- PAK5 (p21 (RAC1) activated kinase 5)
- KCNA1 (potassium voltage-gated channel subfamily A member 1)
- RELN (reelin)
- CLVS2 (clavesin 2)
- TMEM151B (transmembrane protein 151B)
- ST18 (ST18 C2H2C-type zinc finger transcription factor)
- ATP8A2 (ATPase phospholipid transporting 8A2)
- KRT222 (keratin 222)
- ANKRD34C (ankyrin repeat domain 34C)
- SYT9 (synaptotagmin 9)
- DAO (D-amino acid oxidase)
- CPLX3 (complexin 3)
- CNTN4 (contactin 4)
- SV2B (synaptic vesicle glycoprotein 2B)
- ABCC8 (ATP binding cassette subfamily C member 8)
- RALYL (RALY RNA binding protein like)
- TIPE3 (TNF alpha induced protein 8 like 3)
- PALMD (palmdelphin)
- NSG2 (neuronal vesicle trafficking associated 2)
- FLT3 (fms related receptor tyrosine kinase 3)
- KCTD8 (potassium channel tetramerization domain containing 8)
- CPLX2 (complexin 2)
- ANGPT2 (angiopoietin 2)
- GPR12 (G protein-coupled receptor 12)
- FRRS1L (ferric chelate reductase 1 like)
- GPR83 (G protein-coupled receptor 83)
- WSCD2 (WSC domain sialate O sulfotransferase 2)
- ASIC2 (acid sensing ion channel subunit 2)
- STXBP5L (syntaxin binding protein 5L)
- CRHR1 (corticotropin releasing hormone receptor 1)
- PLCH2 (phospholipase C eta 2)
- FSTL5 (follistatin like 5)
- CDH18 (cadherin 18)
- SPTB (spectrin beta, erythrocytic)
- GRM1 (glutamate metabotropic receptor 1)
